Organism: Mus musculus
Source: Mouse Genome Informatics, Mammalian Phenotype annotations of single-gene genotypes

Genes whose perturbation gives this phenotype (18):
- Htt (huntingtin): Htt<tm1Mem>/Htt<tm1Mem> PMID:7618107
- Snx13 (sorting nexin 13): Snx13<tm1.1Frq>/Snx13<tm1.1Frq> PMID:17077144
- Tnrc6a (trinucleotide repeat containing 6a): Tnrc6a<Gt(XE786)Byg>/Tnrc6a<Gt(XE786)Byg> PMID:22187428
- Zfp568 (zinc finger protein 568): Zfp568<chato>/Zfp568<chato> PMID:21094155
- Fgf4 (fibroblast growth factor 4): Fgf4<tm1Gol>/Fgf4<tm1Gol> PMID:7809630
- Pelo (pelota mRNA surveillance and ribosome rescue factor): Pelo<tm1Imad>/Pelo<tm1Imad> PMID:24835669
- Bld (blind): Bld/Bld PMID:448262
- Lamtor1 (late endosomal/lysosomal adaptor, MAPK and MTOR activator 1): Lamtor1<tm1Moka>/Lamtor1<tm1Moka> PMID:19177150
- Myl1 (myosin, light polypeptide 1): Myl1<tm1Nros>/Myl1<tm1Nros> PMID:11884037
- Prickle1 (prickle planar cell polarity protein 1): Prickle1<tm1Nue>/Prickle1<tm1Nue> PMID:19706528
- Wnt3 (WNT family member 3): Wnt3<tm1Brd>/Wnt3<tm1Brd> PMID:10431240
- Hand1 (heart and neural crest derivatives expressed 1): Hand1<tm1Cse>/Hand1<tm1Cse> PMID:15073150
- Foxd3 (forkhead box D3): Foxd3<tm1Lby>/Foxd3<tm1Lby> PMID:12381664; Foxd3<tm1.1Lby>/Foxd3<tm1.1Lby> PMID:12381664; Foxd3<tm2Lby>/Foxd3<tm2Lby> PMID:12381664
- Smad2 (SMAD family member 2): Smad2<tm1Cxd>/Smad2<tm1Cxd> PMID:9689088; Smad2<tm1Enl>/Smad2<tm1Enl> PMID:9655392
- Trim28 (tripartite motif-containing 28): Trim28<tm1.2Ipc>/Trim28<tm1.2Ipc> PMID:10851139
- Has2 (hyaluronan synthase 2): Has2<tm1Jam>/Has2<tm1Jam> PMID:10930438
- Hsp90b1 (heat shock protein 90, beta (Grp94), member 1): Hsp90b1<tm1Yarg>/Hsp90b1<tm1Yarg> PMID:17634284
- Hnf1b (HNF1 homeobox B): Hnf1b<tm2Mya>/Hnf1b<tm2Mya> PMID:10518495

Phenotype: abnormal extraembryonic endoderm formation
malformation of the derivative of the hypoblast cells that migrate into the blastocyst cavity, and line the cavity, giving rise to the primary and definitive yolk sacs; the extraembryonic endoderm fills the remaining cavity of the blastocyst
Identifier: MP:0001724
Parent terms: is a abnormal extraembryonic tissue physiology
